Organism: Homo sapiens
Source: Harmonizome dataset GeneRIF Biological Term Annotations
Set type: biological term
Association: gene-biological term associations from literature-supported statements describing functions of genes
Measurement: association by literature curation

Genes (2):
- NCOA3 (nuclear receptor coactivator 3)
- NCOR2 (nuclear receptor corepressor 2)

Gene set: tram1
translocation associated membrane protein 1. This gene encodes a multi-pass membrane protein that is part of the mammalian endoplasmic reticulum. The encoded protein influences glycosylation and facilitates the translocation of secretory proteins across the endoplasmic reticulum membrane by regulating which domains of the nascent polypeptide chain are visible to the cytosol during a translocational pause. [provided by RefSeq, Oct 2009] (NCBI Entrez Gene Database, 23471)
